Organism: Canis lupus familiaris
Source: Gene Ontology annotations
Aspect: molecular function
Evidence codes: IBA biological aspect of ancestor; IEA electronic annotation

Genes annotated directly (3):
- OVGP1 (oviductal glycoprotein 1): enables, IBA; IEA
- CTBS (chitobiase): enables, IBA; IEA
- CHIA: enables, IBA; IEA

Shown not to apply (1):
- CHI3L1: enables, IBA

GO term: chitinase activity
Catalysis of the hydrolysis of (1->4)-beta linkages of N-acetyl-D-glucosamine (GlcNAc) polymers of chitin and chitodextrins.
Identifier: GO:0004568
Parent terms: is a hydrolase activity, hydrolyzing O-glycosyl compounds
Child terms with annotated genes: endochitinase activity (2)
